# exo-alpha-sialidase activity

Organism: Homo sapiens
Source: Gene Ontology annotations
Aspect: molecular function
Evidence codes: EXP inferred from experiment; IBA biological aspect of ancestor; IDA direct assay; IEA electronic annotation; IMP mutant phenotype; ISS sequence or structural similarity; TAS traceable author statement

Catalysis of the hydrolysis of alpha-(2->3)-, alpha-(2->6)-, alpha-(2->8)-glycosidic linkages of terminal sialic residues in oligosaccharides, glycoproteins, glycolipids, colominic acid and synthetic substrates.

Genes annotated directly (4):
- NEU3 (neuraminidase 3): enables, EXP PMID:10405317; IDA PMID:10861246; IDA PMID:11298736; EXP PMID:12011038; 7 more
- NEU1 (neuraminidase 1): enables, IMP PMID:25153125; IDA PMID:37205763; IDA PMID:8985184; TAS; 2 more
- NEU2 (neuraminidase 2): enables, IDA PMID:14613940; IDA PMID:22228546; IDA PMID:26193330; TAS; 2 more
- NEU4 (neuraminidase 4): enables, IDA PMID:14962670; IDA PMID:15213228; IDA PMID:15847605; EXP PMID:21521691; 3 more

Identifier: GO:0004308
Parent terms: is a alpha-sialidase activity
